Regulator (lncRNA or gene): SAMMSON (survival associated mitochondrial melanoma specific oncogenic non-coding RNA)
Species: Homo sapiens
Database: LncTarD

Positively regulated targets (1):
- XRN2 (5'-3' exoribonuclease 2): Melanoma, interact with protein, cell growth(+); PMID 30374086

Negatively regulated targets (1):
- CARF (calcium responsive transcription factor): Melanoma, interact with protein, cell growth(+); PMID 30374086

Targets, other relation (3):
- C1QBP (complement C1q binding protein): Melanoma, interact with protein, mitochondrial function(+); PMID 27008969
- EP300 (EP300 lysine acetyltransferase): Papillary thyroid carcinoma, interact with protein, cell proliferation(+);metastasis process(+);cell invasion(+);tumorigenesis(+); PMID 31478331
- TP53 (tumor protein p53): Triple-negative breast cancer, interact with protein, cell proliferation(+); PMID 34936287
